Organism: Drosophila melanogaster
Source: Alliance of Genome Resources disease annotations
Evidence codes: IEA electronic annotation

Associated genes (2):
- ergic53 (ergic53): implicated via orthology, IEA based on LMAN1 (Hsa)
- Tg (Transglutaminase): implicated via orthology, IEA based on F13A1 (Hsa), F13a1 (Mmu)

Disease: factor XIII deficiency
A blood coagulation disease that is characterized by easy bleeding, has symptom prolonged umbilical cord bleeding, epistaxis, bleeding of the gums, menorrhagia, recurrent miscarriages, abnormal scar formation and wound healing, and hemarthrosis, and has material basis in autosomal recessive inheritance of mutation of the F13A1 or F13B gene, which encodes Factor XIII, formally known as fibrin stabilizing factor.
Identifier: DOID:2211
Synonyms: F13B-RELATED CONDITION; Factor XIII Deficiencies; factor XIII deficiency disease; hereditary factor XIII deficiency disease; Laki-Lorand factor deficiency
Parent terms: is a autosomal recessive disease; is a hemorrhagic disease; is a Inherited Blood Coagulation Disease; is a Coagulation Protein Disorders
